Organism: Mus musculus
Source: Gene Ontology annotations
Aspect: biological process
Further genes annotated only to more specific terms: 392
Evidence codes: IBA biological aspect of ancestor; IEA electronic annotation; IGI genetic interaction; IMP mutant phenotype; ISO sequence orthology; ISS sequence or structural similarity

Genes annotated directly (9):
- Csrp1 (cysteine and glycine-rich protein 1): involved in, IBA
- Cdk5 (cyclin dependent kinase 5): acts upstream of or within, IGI with Cabp7 PMID:38327785
- Cabp7 (calcium binding protein 7): acts upstream of or within, IGI with Cdk5 PMID:38327785; IMP PMID:38327785
- Srpk3 (serine/arginine-rich protein specific kinase 3): involved in, IMP PMID:16140986
- Csrp2 (cysteine and glycine-rich protein 2): involved in, IBA
- Csrp3 (cysteine and glycine-rich protein 3): involved in, IBA
- Poglut1 (protein O-glucosyltransferase 1): involved in, ISS; IEA; ISO
- Selenon (selenoprotein N): acts upstream of or within, IMP PMID:32661288
- Litchi (long non-coding RNA in Chat intron): acts upstream of or within, IMP PMID:38433925

GO term: muscle tissue development
The progression of muscle tissue over time, from its initial formation to its mature state. Muscle tissue is a contractile tissue made up of actin and myosin fibers.
Identifier: GO:0060537
Parent terms: is a tissue development; is a animal gross anatomical part developmental process
Child terms with annotated genes: striated muscle tissue development (374); smooth muscle tissue development (33)
